Experimental Autoimmune Neuritis
Rattus norvegicus, Rat Genome Database disease ontology annotations

An experimental animal model for the demyelinating disease of GUILLAINE-BARRE SYNDROME. In the most frequently used protocol, animals are injected with a peripheral nerve tissue protein homogenate. After approximately 2 weeks the animals develop a neuropathy secondary to a T cell-mediated autoimmune response directed towards the MYELIN P2 PROTEIN in peripheral nerves. Pathologic findings include a perivascular accumulation of macrophages and T lymphocytes in the peripheral nervous system, similar to that seen in the Guillaine-Barre syndrome. (From Adams et al., Principles of Neurology, 6th ed, p1314; J Neuroimmunol 1998 Apr 1;84(1):40-52)

Identifier: DOID:9006647
Synonyms: EAN (Experimental Allergic Neuritis); EAN (Experimental Autoimmune Neuritis); Experimental Allergic Neuritis; experimental autoimmune neuropathies; experimental autoimmune neuropathy
Parent terms: is a neuritis; is a Experimental Nervous System Autoimmune Disease
Evidence codes: IDA direct assay; IEP expression pattern; IMP mutant phenotype; ISO sequence orthology

Genes annotated directly (37):
- Mmp9 (matrix metallopeptidase 9): IEP PMID:9546322
- Cx3cl1 (C-X3-C motif chemokine ligand 1): IEP PMID:18448252
- Tlr4 (toll-like receptor 4): IEP PMID:18434754
- Epo (erythropoietin): IEP PMID:20361946
- Tlr2 (toll-like receptor 2): severity, IEP PMID:19162137
- Tnf (tumor necrosis factor): treatment, IEP PMID:18400050
- Ifnb1 (interferon beta 1): ameliorates, IDA PMID:10494101
- Ptgs1 (prostaglandin-endoperoxide synthase 1): IEP PMID:12916703
- Hmgcr (3-hydroxy-3-methylglutaryl-CoA reductase): disease progression, IMP PMID:17286627
- Rhoa (ras homolog family member A): IEP PMID:17367505
- Epas1 (endothelial PAS domain protein 1): IEP PMID:23603807
- Il17a (interleukin 17A): IEP PMID:19207263; ISO PMID:10785455
- Spp1 (secreted phosphoprotein 1): IDA PMID:15531104
- Tlr9 (toll-like receptor 9): IEP PMID:18434754
- Hif1a (hypoxia inducible factor 1 subunit alpha): IEP PMID:23603807
- Cd14 (CD14 molecule): severity, IEP PMID:19162137
- Trem1 (triggering receptor expressed on myeloid cells 1): IEP PMID:28260057 | ameliorates, IDA PMID:28260057
- Il5 (interleukin 5): treatment, IDA PMID:22310911
- Adam8 (ADAM metallopeptidase domain 8): ISO PMID:9670863
- Cx3cr1 (C-X3-C motif chemokine receptor 1): IEP PMID:18448252
- Foxp3 (forkhead box P3): IEP PMID:30464413
- Nos2 (nitric oxide synthase 2): IEP PMID:15144861
- Ccr1 (C-C motif chemokine receptor 1): ISO PMID:20500551
- Mmp7 (matrix metallopeptidase 7): IEP PMID:9546322
- Cd28 (Cd28 molecule): IMP PMID:12864982
- Cd40lg (CD40 ligand): IEP PMID:17188497
- Cav1 (caveolin 1): IEP PMID:17234162
- Cd59b (CD59b molecule): IEP PMID:10450801
- Havcr2 (hepatitis A virus cellular receptor 2): disease progression, IEP PMID:21784136
- Il1b (interleukin 1 beta): treatment, IEP PMID:18400050
- Ptgs2 (prostaglandin-endoperoxide synthase 2): IEP PMID:12916703
- Anxa1 (annexin A1): IEP PMID:10603033
- Dhodh (dihydroorotate dehydrogenase): treatment, IMP PMID:11522581
- Aif1 (allograft inflammatory factor 1): IEP PMID:15710454
- App (amyloid beta precursor protein): treatment, IDA PMID:28446186
- Cd40 (CD40 molecule): IEP PMID:17188497
- Dcc (DCC netrin 1 receptor): IEP PMID:16337279
